Organism: Rattus norvegicus
Source: MSigDB C2, Enrichment Map gene sets
Note: members projected from human orthologs

Genes (19):
Csnk2a1 Elk1 Epo Epor Fos Grb2 Hras Jak2 Jun Map2k1 Mapk3 Mapk8 Plcg1 Ptpn6 Raf1 Shc1 Sos1 Stat5a Stat5b

Pathway: BIOCARTA_EPO_PATHWAY
